sna (snail)
Drosophila melanogaster, GTRD 18.06

Method: at least one ChIP-seq meta-cluster of the factor in the promoter, -1000 to +100 bp from the transcription start site

Bound genes (759):
14-3-3zeta, Abcd3, Abl, ac, Acer, Adar, Adck5, AdipoR, Alh, Alk, alpha-Man-Ia, alphaKap4, alt, Amacr, AnxB11, aos, AQP, ArgRS-m, asRNA:CR43460, asRNA:CR43466, asRNA:CR43809, asRNA:CR43957, asRNA:CR44093, asRNA:CR45143, asRNA:CR45257,
asRNA:CR45270, asRNA:CR45620, asRNA:CR45621, AstC, Asx, Atg18b, Atg8b, atl, ATPsynC, Atx-1, Axn, B-H2, B52, Baldspot, beat-Ia, Bem46, bib, bin3, Blimp-1, blot, BNIP3, BobA, bocks, bol, Boot,
bou, bowl, brat, brwl, btl, btsz, byn, C3G, cact, cad, Cad74A, Cad87A, Cad88C, Cad99C, CadN, CanB, cav, CCT2, Cdk4, ced-6, Cerk, cg, CG10098, CG10283, CG10336,
CG10466, CG10859, CG11018, CG11034, CG11050, CG11085, CG11125, CG11200, CG11362, CG11523, CG11714, CG12054, CG12177, CG12268, CG12278, CG12420, CG12531, CG12581, CG12594, CG12617, CG12702, CG12963, CG12986, CG13045, CG13185,
CG13217, CG13287, CG13339, CG13427, CG13454, CG13560, CG13625, CG13700, CG13894, CG13921, CG14014, CG1440, CG14408, CG14411, CG14506, CG14710, CG14757, CG14853, CG14891, CG14926, CG15279, CG15445, CG15480, CG15625, CG15717,
CG15747, CG15876, CG1677, CG16813, CG16815, CG17068, CG17681, CG1785, CG1812, CG18132, CG18259, CG18269, CG18659, CG18765, CG1888, CG1902, CG1998, CG2004, CG2017, CG2059, CG2082, CG2201, CG2519, CG2924, CG30015,
CG3009, CG30091, CG30105, CG30338, CG30369, CG30377, CG31211, CG32264, CG32301, CG32428, CG32982, CG33111, CG33136, CG33169, CG33170, CG33262, CG33453, CG33770, CG33777, CG34224, CG34253, CG34266, CG3434, CG34348, CG3638,
CG3847, CG3918, CG3919, CG42307, CG42340, CG42540, CG42637, CG42662, CG42671, CG42763, CG4278, CG4294, CG43051, CG43131, CG43163, CG43394, CG43725, CG43799, CG43867, CG43897, CG43901, CG44038, CG44290, CG44439, CG44836,
CG44838, CG45092, CG45218, CG46244, CG4627, CG46311, CG46319, CG4702, CG4892, CG4949, CG5087, CG5107, CG5194, CG5273, CG5715, CG5953, CG6023, CG6051, CG6106, CG6424, CG6592, CG6685, CG6961, CG6983, CG7011,
CG7110, CG7120, CG7191, CG7227, CG7271, CG7460, CG7655, CG7884, CG8034, CG8066, CG8173, CG8249, CG8312, CG8677, CG8773, CG9171, CG9254, CG9406, CG9514, CG9801, Chchd2, Chd1, CheA84a, CheB93b, chk,
ci, cic, cindr, CkIalpha, cnc, cno, comm2, Con, cpa, Cpsf160, CR43158, crb, crc, CrebB, CREG, crm, croc, Crtc, Csp, csw, CtBP, ctrip, cuff, CycE, Cyp1,
Cyp310a1, Cys, dachs, dan, daw, Dfd, Dhc93AB, Dhpr, Diedel, dikar, dila, disco-r, Dll, dmt, Doc1, Doc3, Dp, dpr16, Droj2, Dronc, Drp1, Dtg, dve, Dyrk2, E(spl)m2-BFM,
E(spl)m4-BFM, E(spl)m7-HLH, E(spl)malpha-BFM, e(y)3, Eaf, eas, east, ec, eEF1alpha1, Eglp4, egr, eIF4G2, Eip63E, Eip75B, elB, Elba1, ems, Ero1L, esn, Exo70, eyg, fand, FBgn0001981, FBgn0015393, FBgn0036998,
FBgn0036999, FBgn0037636, FBgn0058178, Fer1HCH, Fer2LCH, fl(2)d, fne, fog, for, fs(1)h, ft, ftz, Fuca, fus, fwd, Galphai, geko, gem, gish, Gli, Glut4EF, Gp150, Gpat4, gprs, grh,
grn, grnd, gt, Gug, GXIVsPLA2, Gyc76C, gzl, H, H15, Hacd1, halo, hang, hb, Hers, hh, hid, HisCl1, HmgZ, Hml, HnRNP-K, homer, Hrb87F, hrg, hry, Hsp60A,
hth, htl, Hydr1, hyx, IFT46, Imp, inaF-D, ind, INPP5E, InR, insv, Inx2, Inx3, Ip6k, Itpr, jbug, jumu, Jupiter, Kap3, kay, Kdm5, kra, l(1)sc, l(2)dtl, Lac,
Lar, larp, lbe, lectin-22C, Lgr1, lilli, link, Liprin-alpha, lmd, lncRNA:bxd, lncRNA:CR13130, lncRNA:CR31840, lncRNA:CR33987, lncRNA:CR43130, lncRNA:CR43280, lncRNA:CR43314, lncRNA:CR43686, lncRNA:CR43837, lncRNA:CR43856, lncRNA:CR43907, lncRNA:CR43918, lncRNA:CR43928, lncRNA:CR43929, lncRNA:CR43974, lncRNA:CR44034,
lncRNA:CR44060, lncRNA:CR44103, lncRNA:CR44331, lncRNA:CR44504, lncRNA:CR44531, lncRNA:CR44619, lncRNA:CR44676, lncRNA:CR44718, lncRNA:CR44719, lncRNA:CR44727, lncRNA:CR44732, lncRNA:CR44764, lncRNA:CR44769, lncRNA:CR44773, lncRNA:CR44886, lncRNA:CR44895, lncRNA:CR44919, lncRNA:CR44931, lncRNA:CR44966, lncRNA:CR44978, lncRNA:CR45178, lncRNA:CR45240, lncRNA:CR45253, lncRNA:CR45258, lncRNA:CR45266,
lncRNA:CR45267, lncRNA:CR45293, lncRNA:CR45347, lncRNA:CR45359, lncRNA:CR45361, lncRNA:CR45381, lncRNA:CR45464, lncRNA:CR45559, lncRNA:CR45700, lncRNA:CR45724, lncRNA:CR45725, lncRNA:CR45900, lncRNA:CR45906, lncRNA:CR45913, lncRNA:CR45916, lncRNA:CR45919, lncRNA:CR45959, lncRNA:CR45962, lncRNA:CR46130, lncRNA:Hsromega, lncRNA:iab8, lncRNA:marge, lola, lov, Lrt,
ltl, Mabi, Magi, Mco1, Mdr49, Mef2, melt, Men-b, MESR3, mew, mfas, MFS10, Mgat2, mgl, mib1, Miga, Mip, mir-1002, mir-124, mir-2490, mir-286, mir-3, mir-309, mir-4, mir-4949,
mir-4955, mir-4962, mir-4973, mir-4977, mir-5, mir-6-1, mir-9374, mir-968, mld, MnM, Mnn1, Mondo, mRpS16, mRpS21, mrva, msl-1, msn, mthl1, mus312, mys, N, Nadk1a, Nak, nan, Nasp,
Naxe, Ndae1, Ndf, Nedd4, Nek2, Nepl7, nerfin-1, nito, NKAIN, noc, Nost, nrm, NTPase, numb, Nup98-96, oaf, oc, Ocho, ocm, ogre, olf413, Oli, Optix, Oseg1, Osi17,
Osi3, out, ovo, P58IPK, PAPLA1, Pask, Pat1, pbl, Pde8, Pdrg1, Pdss2, Pex19, Pgk, ph-d, phtm, Pino, Pits, Pka-C1, Pkc98E, pnr, pnt, pod1, PolE1, Polr1D, Polr2I,
Ppa, prage, prd1, pre-lola-G, Prosalpha2, Pten, Ptr, PVRAP, px, pyd, Rab26, Rack1, Rala, ras, RasGAP1, raskol, RASSF8, Rbfox1, Rcd-1, rdgA, retn, Rh5, RhoGAP19D, RhoGEF4, RhoU,
Rim2, Rint1, Rm62, RNASEK, ro, Rph, RpL10Aa, RpL17, RpL22, RpL29, RpL8, Rpn8, RpS15Aa, RpS16, RpS28a, RpS4, RpS5a, Rtnl1, run, RyR, S6KL, SamDC, Sar1, sas, Sbds,
SC35, sca, SCAP, Scgalpha, Scr, scramb1, sdt, SecS, SelR, Sema1b, Sema2a, sesB, Set2, Sfxn2, Sgf29, shakB, shn, shot, Shrm, sigmar, Sik3, sim, simj, Sirup, sisA,
siz, skd, skl, Slh, sli, Slik, Slimp, Slu7, smg, Sms, sncRNA:641, snoRNA:CG43051-a, snoRNA:Me28S-A1322, snoRNA:Me28S-A982a, snoRNA:Me28S-G2173, snoRNA:Me28S-G3255a, snoRNA:Or-aca5, snoRNA:Psi18S-301, snoRNA:Psi28S-1175a, snoRNA:Psi28S-1232, snoRNA:Psi28S-2949, snoRNA:Psi28S-3327a, snRNA:U1:21D, SNRPG, so,
Socs16D, Socs36E, Sox21b, SP1173, spaw, spi, spri, Spt20, SREBP, stet, stj, stumps, stwl, stx, Su(dx), Svil, Sxl, T48, Taf4, Tango5, Tango6, tei, Ten-m, TfAP-2, tio,
Tk, Tlk, Tm1, tmod, Tnks, toc, Tollo, toy, Tpst, trbd, trh, tRNA:Asp-GTC-2-1, tRNA:Gln-CTG-2-5, tRNA:Phe-GAA-1-7, tRNA:Thr-TGT-2-2, trol, Tsp42Ed, Tsp42Ee, Tsp47F, Tsp86D, ttk, tun, tup, tutl, twi,
twin, Ubc6, Ube4B, Ugt316A1, Uhg4, uif, unc, Unc-115a, up, UQCR-Q, Usp10, Usp2, vg, Vha14-1, Vha16-1, VhaAC39-1, Vmat, vnd, Vps24, Vsx1, wake, wb, wcy, wech, wisp,
wls, wnd, wntD, wol, Wsck, yellow-e3, yki, Zasp52, zen2
